positive regulation of dendritic spine morphogenesis
Bos taurus, Gene Ontology annotations

Any process that increases the rate, frequency, or extent of dendritic spine morphogenesis, the process in which the anatomical structures of a dendritic spine are generated and organized. A dendritic spine is a protrusion from a dendrite and a specialized subcellular compartment involved in synaptic transmission.

Identifier: GO:0061003
Parent terms: is a positive regulation of neuron projection development; is a positive regulation of dendrite morphogenesis; is a positive regulation of dendritic spine development; is a regulation of dendritic spine morphogenesis
Regulates: positively regulates dendritic spine morphogenesis
Aspect: biological process
Evidence codes: IEA electronic annotation; ISS sequence or structural similarity

Genes annotated directly (7):
- DHX36 (DEAH-box helicase 36): involved in, ISS
- CUX2 (cut like homeobox 2): involved in, ISS (occurs in cortical layer II; occurs in cortical layer III); IEA
- PAFAH1B1 (platelet activating factor acetylhydrolase 1b regulatory subunit 1): involved in, IEA
- CAPRIN2 (caprin family member 2): involved in, IEA
- CAPRIN1 (cell cycle associated protein 1): involved in, ISS; IEA
- CAMK2B (calcium/calmodulin dependent protein kinase II beta): involved in, ISS
- RELN (reelin): involved in, IEA
